negative regulation of male germ cell proliferation
Mus musculus, Gene Ontology annotations

Any process that stops, prevents or reduces the frequency, rate or extent of male germ cell proliferation.

Identifier: GO:2000255
Parent terms: is a negative regulation of germ cell proliferation; is a negative regulation of reproductive process; is a regulation of male germ cell proliferation
Regulates: negatively regulates male germ cell proliferation
Aspect: biological process
Evidence codes: IGI genetic interaction; IMP mutant phenotype

Genes annotated directly (4):
- Hpgds (hematopoietic prostaglandin D synthase): acts upstream of or within, IGI with Ptgds PMID:25142465
- Prdx4 (peroxiredoxin 4): acts upstream of or within, IMP PMID:19105792
- Ptgdr2 (prostaglandin D2 receptor 2): acts upstream of or within, IMP PMID:25142465
- Ptgds (prostaglandin D2 synthase (brain)): acts upstream of or within, IGI with Hpgds PMID:25142465
